PMC3724885-pone.0069721.s008.docx-0-Table S3 579 Genes Up-Regulated In R-DCKO Vs Cre Negative 1
Homo sapiens, Enrichr library Rummagene signatures

Study: PMC3724885
Set type: gene sets mined from supplementary tables of open-access papers
Resource: https://rummagene.com/

Labelled up (417):
TCEAL1, DCAF4L1, SERTAD1, SKAP2, GPN1, RPS6KA1, RENBP, H3C2, PIAS4, DIS3L2, IPPK, BIK, LDB1, LTBR, SCRN2, TXNIP, RAB33B, SLC4A2, TIMM50, ZNF414, CHURC1, GPN2, BRD2, TRIAP1, PSME2,
FBXO6, SERGEF, ZNF512B, RABEP2, ZFHX2, DDX47, DGCR6L, CGRRF1, PAPOLG, MICU1, MAN2C1, RP9, LSM10, RNASEH2A, USP11, IAH1, NDUFB7, H2AC20, EEF1AKMT1, TRAPPC2L, MEX3A, NPM3, CHAC1, ACTL6B, DENND2A,
TIMM10B, BCL7C, DOLPP1, COPG1, TMEM160, EMD, ALKBH7, BMI1, POFUT3, INHA, PRRC1, PAOX, NASP, MARCKS, SHF, FCHSD2, POLR2J, CENATAC, TMEM205, BUD23, ZFP30, FBXO16, MED22, APAF1, NIPSNAP3B,
GTF2F1, MANEA, TBC1D25, STARD6, HAGHL, PRMT3, NME2P1, DPP9, ELOF1, TSEN34, HINT1, DPP3, BOLA2, NELFE, ACD, SHISA5, IFT27, PSIP1, IRF1, MSH6, ANO10, MTHFD2, NADK, MRPS28, PIP4P1,
MRPS9, ERMP1, PARD6G, POP5, DPAGT1, LMNB2, SRSF7, H3C14, FUBP1, H2BC13, MRPL3, NEDD1, SMARCA1, SYDE1, CC2D1A, CIB2, CIB1, ERH, DCAF4, RPL19, BAD, ZNF260, KRTCAP2, PSMB1, TARS3,
ZNRF2, PRIMPOL, CCDC120, FIBP, SRSF3, NAGK, DPM3, NME1-NME2, ZFP41, LDAF1, H2BC11, SLC35B2, DAPK3, CHCHD4, BEX4, SORD, TMEM101, UFC1, ZFP28, SLC35G2, PRKAG1, COMMD10, CEP112, LXN, BOLA2B,
EEF1E1, GALK1, SPCS3, BNIP1, TBCB, HES6, MED11, DGCR6, ETHE1, SERTAD3, GDAP1L1, MMP11, MGST3, PNMA2, NAA11, STX1A, SLC46A1, INO80B, ARFGAP3, TMEM120A, BBX, SIVA1, YPEL1, MCM6, UXT,
ZNG1C, DHPS, NUDT22, B4GALT3, POLD1, NLN, GATAD1, TXNL4A, RBMX, MVP, DENND3, SPSB2, PRMT1, BLOC1S1, VGLL4, NSMCE1, LIMD1, STK11, MSTO1, HINT2, MEN1, POLR2J2, ELOB, RNASEH2C, XKR8,
SNAPIN, BLVRB, NPEPL1, CDK4, FNBP1L, INTS7, H2AZ1, INTS10, PRKY, RNPEP, CMC1, CPQ, H3C15, RIT1, LZIC, IER3IP1, ACCS, SAMD10, BANF1, NOC2L, MPND, NUBP1, TMEM14C, DNAJC15, RCOR1,
TCEAL9, TOPORS, DOCK6, ZBTB45, NME2, H3C13, ALDH18A1, PRDX3, PEX11B, PYCR3, HMOX2, GTF2H4, DNASE2, TAF9B, SELENON, TTF2, PSMB6, SERTAD2, RPS6KL1, PRKX, SSR4, SAT2, CASP6, BLVRA, ZNRD2,
FKBP9, SLC29A3, RELL1, ZNG1A, MED27, GPX7, CCDC112, MYG1, MACROD1, ZNG1B, CAMK1, ANKRD13A, PXMP4, ZNG1F, H2BC5, HINT3, TWF2, PHB2, CENPT, TMEM176B, GPR19, MRPL33, RHBDD2, RPS19BP1, ANAPC5,
RFC2, TNFRSF12A, PRDX4, PGBD2, MRPS16, NENF, ITPKC, CARS2, TPM4, SLC67A2, WRAP73, SLC27A2, RBM4B, TAPBPL, TMEM14EP, ZNG1E, PPIL3, MPHOSPH6, DUSP23, PLPP6, EDF1, HEXIM1, MRPL58, STAMBP, TMED4,
PSME1, CKLF, HUS1, HES5, CGGBP1, NUDT1, H2AC21, HYI, EIF4E3, UCHL1, LAGE3, PGBD1, NMRAL1, TXNRD2, TMEM185B, SETD6, TMEM179B, PRKRA, ECH1, PHF2, NIPSNAP3A, UNC119B, H2AX, POLR2J3, IGF2BP3,
EIF2AK2, FLYWCH2, PAFAH1B3, NUDT2, ALKBH6, MRPL17, THOC6, GLTP, BSDC1, NAA10, LIN54, GPAA1, SRI, FCHSD1, LSM8, PCBD2, FBXL6, ASPHD1, MRPL27, ERICH1, NME3, TMEM126A, RFXAP, TMEM14DP, BRD9,
RUVBL2, TLK1, MYL6, MCM5, LYRM2, COMMD3-BMI1, PBX4, SETMAR, GTF3C5, ERCC1, PHF13, RABAC1, PEX26, CDK9, SNRPF, JUN, VPS37D, WTIP, DCAF4L2, CDK2, CRYL1, GOLM1, PGLS, LMF1, DDOST,
SMARCB1, H1-10, FAHD2B, VANGL2, USP28, RBM11, WDSUB1, HYAL2, THAP7, REM2, GNB2, NUDT16L1, TMEM141, SNRPA, RAB3D, PYGO1, EXOC3, UAP1L1, RNASET2, LIN7B, PIH1D1, FSD1, BAHD1, RRP15, CD63,
KAT2A, MAP4K2, FAHD2A, STXBP2, SNX6, ZC3HC1, PHPT1, BAX, ARPC3, ATP5PF, BTBD6, TMEM14B, SFT2D3, HSD17B4, NT5C3B, ACTR1B, STX17
